Organism: Xenopus laevis
Source: Alliance of Genome Resources disease annotations
Evidence codes: IEA electronic annotation

Associated genes (2):
- polg2.L (polymerase (DNA directed), gamma 2, accessory subunit L homeolog): implicated via orthology, IEA based on POLG2 (Hsa)
- polg2.S (polymerase (DNA directed), gamma 2, accessory subunit S homeolog): implicated via orthology, IEA based on POLG2 (Hsa)

Disease: mitochondrial DNA depletion syndrome 16B
A mitochondrial DNA depletion syndrome characterized by childhood onset of progressive neuroophthalmic manifestation including optic atrophy, mixed polyneuropathy, spinal and cerebellar ataxia and generalized chorea that has material basis in homozygous mutation in the POLG2 gene on chromosome 17q23.
Identifier: DOID:0070447
Synonyms: MITOCHONDRIAL DNA DEPLETION SYNDROME 16B (NEUROOPHTHALMIC TYPE); MTDPS16B
Parent terms: is a autosomal recessive disease; is a mitochondrial DNA depletion syndrome; is a choreatic disease; is a polyneuropathy; is a optic atrophy; is a Spinocerebellar Ataxias
